sulfur compound transport (GO:0072348)
Drosophila melanogaster, FlyEnrichr library GO Biological Process 2018

Set type: genes annotated to a Gene Ontology biological process

Genes (13):
- Bmcp (bmcp)
- CG16736 (uncharacterized protein)
- CG4743 (uncharacterized protein)
- Dic1 (Dicarboxylate carrier 1)
- Dic2 (Dicarboxylate carrier 2)
- Dic3 (Dicarboxylate carrier 3)
- Dic4 (Dicarboxylate carrier 4)
- Eaat2 (Excitatory amino acid transporter 2)
- Papst2 (PAPS transporter 2)
- Prestin (prestin)
- sll (slalom)
- Tpc1 (Thiamine pyrophosphate carrier protein 1)
- Tpc2 (Thiamine pyrophosphate carrier protein 2)
